glomus
Homo sapiens, Harmonizome dataset GeneRIF Biological Term Annotations

Set type: biological term
Association: gene-biological term associations from literature-supported statements describing functions of genes
Measurement: association by literature curation

Genes (11):
NOTCH3 NOTCH2 GOLM1 SDHB NOTCH1 TH BRAF HMOX2 KRAS NF1 MIR143
